Regulator: Nr1d2 (nuclear receptor subfamily 1, group D, member 2)
Species: Mus musculus
Database: RegNetwork

Targets (37):
Esr2, Nr4a1, Rorc, Nr1d1, Hnf4a, Nr2e1, Nr1h3, Esrrg, Per2, Nrbf2, Nr5a2, Nr0b1, Ppard, Nr4a2, Nr1i2, Nr2c2ap, Rxrb, C1d, Dbp, Per1, Vdr, Nr1h4, Nr0b2, Esrrb, Cry2,
Pparg, Med1, Nr5a1, Nr2f6, Rxra, Per3, Npas2, Rarg, Nr1i3, Thrb, Cry1, Fgf21
